PMC9514991-41379 2022 1090 MOESM1 ESM.docx-0-AKT3 AKT3
Homo sapiens, Enrichr library Rummagene kinases

Study: PMC9514991
Set type: gene sets mined from supplementary tables of open-access papers
Resource: https://rummagene.com/

Genes (44):
ARID5B, AXIN2, BCORL1, CBFB, CDC73, CEBPA, COL2A1, CUX1, DNAJB1, EIF1AX, EIF1AY, ERBB2, ETV6, FANCL, FGFR1, FOXO1, GLI2, H3-3A, H3-5, HSPA2, IKZF2, JAK3, KMT2A, MAP2K1, MDM2,
MPL, MYCN, NFE2L2, NT5C2, PAX3, PHOX2B, POT1, PRKCH, PTPRT, RB1, ROS1, SDHD, SMAD4, SOX9, SRSF2, TBX3, TOP1, TSHZ3, XBP1
